Set: PC(16:0/20:1(11Z))
Species: Homo sapiens
Database: Harmonizome dataset HMDB Metabolites of Enzymes
Link: http://www.hmdb.ca/metabolites/HMDB07978
Set type: metabolite
Association: protein-metabolite associations by manual literature curation
Measurement: association by literature curation

Genes (77):
PLA2G2D, PLCD3, ATP9A, PLA2G12B, LRAT, PEBP1, PLA2G6, PLA2G2C, ATP11C, PITPNM1, LPCAT3, MOGAT2, ATP11B, PLD2, LPCAT1, BDH1, PLA2G5, PLB1, SGMS1, PLA2G3, ABCB4, PLA2G10, PITPNM2, PLA2G2E, PLSCR5,
ATP11A, PLA2G4F, LPCAT2, PLA2G4A, PLD1, APOA5, PLSCR2, ATP8B3, PLA2G15, PLA2G4B, PLSCR3, PCYT1B, PEMT, PLA2G4D, PITPNA, PTDSS1, LYPLA2, ATP10D, PLA2G2F, CHKA, PLA2G2A, PCYT1A, PLD4, SCGB1A1, PCTP,
ARFGAP1, PLA2G4E, PLD3, PEBP4, ATP8B4, PNPLA6, CHPT1, ATP10B, ATP10A, PLA2G4C, PITPNB, LYPLA1, PLSCR1, LCAT, ATP8A2, SGMS2, PLSCR4, CEPT1, PLTP, PLD6, PLA2G1B, PITPNM3, ATP8B2, ATP8B1, CLC,
PLA2G12A, ATP8A1
